Kinase: ROCK2 (Rho associated coiled-coil containing protein kinase 2)
Species: Homo sapiens
Database: KEA3, The Kinase Library library
Content: substrates predicted from peptide-array kinase motifs

Predicted substrates (844):
AANAT, ABCB1, ABLIM3, ACAP1, ACTL8, ADCYAP1R1, ADD2, ADGRG7, ADRA1D, ADRB1, AEBP2, AFAP1L1, AFAP1L2, AGAP2, AHNAK, AICDA, AKAP12, AKAP17A, AKAP9, AKNA, ALKBH5, ALOX5, ALPK3, ALS2, ALYREF,
ANKRD33B, ANKS1A, APC, APOBEC3B, APP, APTX, AR, ARHGAP11A, ARHGAP21, ARHGAP22, ARHGAP25, ARHGAP27, ARHGAP35, ARHGAP39, ARHGAP9, ARHGEF11, ARHGEF12, ARHGEF18, ARHGEF2, ARHGEF26, ARHGEF5, ARID4A, ARID4B, ARK2N, ARMC1,
ARPP19, ASAP1, ASH1L, ATAD2, ATF7, ATF7-NPFF, ATF7IP, ATG16L2, ATL2, ATOSB, ATR, ATRX, ATXN1, AURKA, AURKB, AURKC, BAG6, BAHD1, BAZ1A, BCR, BDP1, BICDL2, BMAL1, BMI1, BMP2K,
BNC1, BNIP3, BOD1L1, BORCS6, BRAF, BRCA1, BRD1, BRSK2, BSN, BTK, C2CD2, C2CD2L, CA9, CAAP1, CABLES1, CABLES2, CAMK2A, CAMKK1, CAMSAP3, CAPN1, CAPN2, CARD9, CASKIN1, CASKIN2, CASP3,
CASR, CBARP, CCDC120, CCDC138, CCDC86, CCDC88B, CCM2L, CCNF, CCNY, CCNYL1, CCPG1, CD74, CDC25A, CDC25B, CDC26, CDC42BPA, CDC42EP1, CDCA2, CDCA7, CDCA8, CDK11A, CDK11B, CDK12, CDK13, CDK14,
CDK17, CDK18, CDK9, CDKN1A, CDKN1B, CDKN1C, CDR2L, CENPA, CEP128, CEP170, CEP170B, CFTR, CGNL1, CHAF1B, CHD1, CHD8, CHEK1, CHERP, CHKB, CHMP7, CHORDC1, CIC, CLASP1, CLDN1, CLDN5,
CLK1, CLK2, CLK3, CLK4, CNOT12, COL16A1, COMMD3-BMI1, CRACD, CRACDL, CRACR2B, CREBBP, CREBZF, CRYBG1, CRYBG3, CTDSPL2, CTNNB1, CTR9, CTTN, CUX1, CYTH2, DAAM2, DAPK3, DAXX, DCAF10, DCLRE1A,
DDX23, DDX3X, DDX54, DENND4A, DENND4C, DEPDC5, DGAT1, DGKZ, DGUOK, DLG1, DLG5, DLGAP4, DMXL1, DNPEP, DNTTIP1, DONSON, DOT1L, DPYSL2, DR1, DRD2, DRD4, DSN1, DSP, DUOX1, DUSP7,
DUSP9, E4F1, EDC3, EGFR, EHBP1L1, EHMT1, EI24, EIF1, EIF1B, EIF2AK2, EIF4G1, ELF1, ELF2, EMSY, EOMES, EP400, EPB41L4A, EPB41L4B, EPS15L1, EPS8L2, ERBB2, ERRFI1, ESR1, ESR2, ETHE1,
EXD2, EZR, F11R, FAM47A, FBXO41, FBXO42, FGF2, FHIP1B, FHOD1, FHOD3, FKBP15, FLII, FNIP1, FOSL2, FOXG1, FOXP1, FOXP3, FOXP4, FRMD4B, FRYL, FTSJ3, GAB2, GABRB1, GABRB2, GABRB3,
GANAB, GAS2L1, GAS7, GATA1, GATA2, GATA3, GEMIN5, GFAP, GIT2, GNA13, GOLGA3, GON4L, GPATCH2, GPATCH8, GPBP1, GPBP1L1, GPR15, GPR161, GPR174, GPSM2, GRID2IP, GRIK1, GRIN1, GRK7, GRM7,
GRN, GRWD1, GTF2I, GTF3C2, H1-5, H2BC3, H4C1, H4C11, H4C12, H4C13, H4C14, H4C15, H4C2, H4C3, H4C4, H4C5, H4C6, H4C8, H4C9, HASPIN, HAUS6, HBP1, HEATR3, HECTD1, HELLS,
HEPH, HERC1, HERC2, HEXD, HEXIM1, HIRA, HK2, HLCS, HMGXB4, HNRNPL, HNRNPU, HRH1, HSD17B11, HSF1, HSPB1, HUWE1, IBTK, IER2, IFI16, IGF2R, IL1A, IL2RA, ILDR1, ILF3, ILK,
IMMT, INCENP, INF2, INTS3, INVS, IQGAP2, IRAG1, IRAG2, IRF2BP2, IRS1, IRS2, IRS4, ITCH, JADE2, JMJD6, KANK1, KAT5, KAT6A, KCNAB1, KCNAB2, KCNH2, KCNJ1, KCNJ16, KCNK9, KCNMB4,
KCNN2, KCTD15, KDM1A, KDM3B, KDM5A, KIAA1217, KIAA1671, KIF13B, KIF14, KIF16B, KIF1C, KIF20B, KIF23, KIF27, KIF2A, KIF2C, KIF3A, KIF4A, KIF7, KIFC1, KLC2, KLF2, KLF4, KMT2A, KMT2D,
KNL1, KNOP1, KRAS, KRCC1, KSR2, LARP1, LARP1B, LARP4B, LARP7, LBR, LDB1, LEMD2, LHX2, LIMCH1, LIMK1, LIMK2, LIN9, LIPE, LLGL2, LMNA, LMO7, LRP6, LRRFIP1, LRRFIP2, LTF,
LYAR, LYSMD4, LYST, MAP2, MAP3K11, MAP3K2, MAP3K7, MAP4K4, MAP7D1, MAPKAP1, MARCKS, MARK1, MARK3, MARK4, MAST1, MAST2, MAST3, MAST4, MATR3, MBD4, MBOAT2, MCM9, MCOLN1, MCOLN2, MDM2,
MEPCE, METAP2, MEX3D, MICAL3, MICALL1, MIDEAS, MINK1, MKI67, MLLT3, MLPH, MLXIPL, MN1, MORC3, MPHOSPH8, MPIG6B, MSANTD4, MSN, MSX2, MTF2, MTMR10, MTMR14, MTSS1, MTUS1, MVD, MYBBP1A,
MYBPC3, MYD88, MYL11, MYL9, MYO1E, MYO1F, MYO3A, MYO7B, MYO9B, MYOD1, MYOF, MYOM3, NADK, NCAPD3, NCAPH, NCBP1, NCF1, NCF4, NCOR1, NCOR2, NDE1, NDEL1, NDRG2, NEBL, NEDD4L,
NEDD9, NELFA, NEO1, NES, NET1, NFATC1, NFATC2, NFATC4, NGEF, NHERF1, NHS, NHSL3, NIFK, NLGN2, NLGN4X, NOLC1, NOP2, NOP56, NPAT, NSD1, NSD2, NSMCE4A, NUCKS1, NUFIP2, NUMA1,
NUP93, OBSCN, ORAI1, ORC3, OSBPL10, OSBPL5, P2RY2, P3H3, P4HA1, PABIR2, PACS1, PAK1, PAK2, PAK3, PAK4, PAK5, PAK6, PARP10, PATJ, PAWR, PBRM1, PCF11, PCGF2, PCM1, PCNX1,
PDE12, PDE3A, PDE3B, PDE4D, PDS5B, PELI1, PEX1, PFKFB2, PHACTR4, PHC2, PHC3, PHETA1, PHF14, PHF20, PHF24, PHF3, PHF6, PHLDB1, PIANP, PIGB, PIP5K1C, PITPNB, PITPNC1, PKD1, PKD2,
PLCB3, PLD1, PLEC, PLEK, PLEKHA3, PLEKHA6, PLEKHG2, PLEKHM2, PLK1, PLK3, PLPP7, PLXDC2, PLXNB1, PNKP, POLR3C, POU2F1, POU2F3, POU3F2, POU5F1, PPFIA3, PPFIBP2, PPHLN1, PPIP5K2, PPM1H, PPP1R10,
PPP1R11, PPP1R12A, PPP1R12B, PPP1R12C, PPP1R1A, PPP1R1B, PPP1R1C, PPP1R8, PPP2R5D, PRDM2, PREP, PREX1, PRICKLE1, PRICKLE2, PRICKLE3, PRKACA, PRKACB, PRKACG, PRKD1, PRKD2, PRKD3, PRKDC, PRM2, PRP4K, PRPF19,
PRPF38B, PRPF40A, PRR36, PRRC2C, PRRT3, PTDSS1, PTPN12, PTPN14, PXN, PYGO2, RACGAP1, RALA, RAP1A, RAP1B, RAP1GAP, RAPGEF6, RARA, RARG, RASAL2, RASAL3, RASGRF1, RASGRF2, RASGRP1, RASGRP2, RASGRP3,
RASSF1, RASSF4, RASSF8, RBM10, RBM12, RBM12B, RBM15, RBM15B, RBM17, RBM34, RBM5, RBM8A, RBSN, RDX, RECQL4, REM2, RFX5, RGCC, RGL2, RGS18, RGS3, RHBDF2, RHOA, RIMS1, RIPK1,
RND3, RNF111, RNF157, RNF19A, RNF217, RNF223, RPL13, RPL15, RPS3A, RPS6, RPS7, RPTOR, RRAD, RSBN1, RSF1, RSRC1, RTN4, RUVBL2, RYR2, S1PR1, SACK1E, SACK1G, SALL3, SAMSN1, SAP30L,
SAPCD2, SASH1, SBNO1, SBSPON, SCAF1, SCAF11, SCAP, SCN7A, SECISBP2L, SELENON, SELL, SENP7, SETD1A, SETD2, SF1, SF3B1, SGIP1, SGO2, SH2D3C, SHCBP1, SHKBP1, SHTN1, SIAH1, SIK1, SIK2,
SIPA1L1, SKI, SLA2, SLC14A2, SLC18B1, SLC1A3, SLC27A2, SLC39A7, SLC4A4, SLC6A15, SLC8B1, SLX9, SMARCAD1, SMARCB1, SMARCC1, SMARCC2, SMCHD1, SNRPA1, SON, SORBS2, SOX9, SP1, SP100, SP110, SPAG9,
SPATA13, SPATA18, SPEG, SPIN1, SPN, SRBD1, SRC, SRCAP, SRF, SRGAP1, SRRM1, SRRM2, SRSF10, SRSF11, SRSF2, STAR, STARD13, STARD8, STIM1, STIM2, STK11IP, STK24, STK3, STK4, STXBP5,
SUN1, SUN2, SUPT16H, SUPT6H, SYMPK, SYNPO2, SYT6, SYTL1, TACSTD2, TASOR, TATDN2, TBC1D1, TBC1D30, TBC1D4, TBX21, TBXA2R, TCF20, TCOF1, TERF1, TERF2IP, TESK2, TGFB1I1, THEMIS2, THOC5, TJP1,
TKFC, TMEM201, TMEM217, TNFRSF1A, TNIK, TNNI3, TOP2A, TOP2B, TOR4A, TP53BP1, TP53RK, TRA2A, TRA2B, TRIM17, TRIP10, TRPC1, TRPC6, TRPS1, TTC39B, TTF1, TTN, TWIST1, TXNRD3, UBA1, UBE2O,
UBE2T, UBR1, UBR4, UBR5, UCKL1, UHRF1, URI1, USP13, UVSSA, VASP, VPS50, VTN, WASHC2A, WASHC2C, WBP1, WDR13, WDR26, WDR4, WDR43, WDR62, WDR81, WNK1, WNK4, WRNIP1, XPC,
YJU2B, ZBTB44, ZC3H11A, ZC3H11B, ZC3H13, ZC3H14, ZC3H18, ZC3HAV1, ZFC3H1, ZFP91, ZMYM4, ZNF106, ZNF212, ZNF318, ZNF337, ZNF444, ZNF518A, ZNF609, ZNF687
